Signature: Prostate_Oudes05_66genes
Species: Homo sapiens
Database: GeneSigDB
Description: Additional File 4: LNCaP specific genes. Genes determined to be unique to LNCaP cells by Affymetrix signal and MPSS tpm.
Tissue: Prostate
Study organism: Human
Platform: affy_U133Plus2
Source paper: PMID 16042785, tableS41

Genes (65):
GRB14, CPNE2, SLX4IP, MBNL2, OR51E2, DDX60, ZNF77, JAM3, GBP3, PCDHB2, ETV1, MARCHF1, DDO, IQSEC1, MCF2L, ADAM2, IGFBP3, TMEM132A, ZIK1, SERAC1, TTLL7, CPS1, GALNS, TSPAN5, ZNF555,
COL5A2, ZSCAN18, MAP3K13, BCL2, NEFL, NECTIN2, JAKMIP1, SPHK2, PCDH11Y, ZSCAN5A, ZSWIM8, DNAAF9, DTNA, SORBS2, CHST10, PCLO, PHKA2, PAK1, PRMT7, PARD3B, NPTXR, COPS7B, HELLS, CLSPN, DNAJC15,
MYBBP1A, FAXC, SCAF4, SUSD4, PCDH11X, PART1, EPHA7, ID1, CNTNAP2, MAP1LC3A, TRGV9, PCDHB5, HMBOX1, NRG3, TWIST1
